Gene set: abnormal penis morphology
Species: Mus musculus (genes given as human orthologs)
Database: Harmonizome dataset MPO Gene-Phenotype Associations
Description: any structural anomaly of the organ of copulation and urination in the male (Mammalian Phenotype Ontology, MP_0005187)
Link: http://www.informatics.jax.org/searches/Phat.cgi?id=MP:0005187
Set type: phenotype
Association: gene-phenotype associations from phenotyping studies of knockout mice
Measurement: association by various assays depending on phenotype

Genes (22):
APC ATP2A2 EDA EFNB2 FKBP4 GNRH1 GNRHR HOXA13 HOXD13 INHBA KISS1 KISS1R LEPR LHCGR MAB21L1 NHLH2 NOTCH3 PER2 PTCH1 SERPINC1 TRAF6 UACA
